Organism: Schizosaccharomyces pombe
Source: PomBase single-locus phenotype annotations

Genes whose perturbation gives this phenotype (12):
- rad51 (RecA family recombinase RAD51): rad51delta (deletion, microscopy) PMID:27697832
- rad17 (RFC-like checkpoint protein Rad17): rad17delta (deletion, microscopy) PMID:22792081; rad17delta (deletion, microscopy) PMID:12930957
- crb2 (DNA repair protein): crb2-2AQ (amino_acid_mutation, Not assayed or wild type, microscopy) PMID:22792081; crb2(276-778) (partial_amino_acid_deletion, Not assayed or wild type, microscopy) PMID:22792081; crb2delta (deletion, microscopy) PMID:22792081
- rad9 (checkpoint clamp complex protein Rad9): rad9delta (deletion, microscopy) PMID:22792081
- ctp1 (CtIP family endonuclease): ctp1-5A (amino_acid_mutation, Not assayed or wild type, Chromatin immunoprecipitation experiment) PMID:19804755
- htb1 (histone H2B Htb1): htb1-G52D (amino_acid_mutation, Not assayed or wild type, Chromatin immunoprecipitation experiment) PMID:38718864; htb1-P102L (amino_acid_mutation, Not assayed or wild type, Chromatin immunoprecipitation experiment) PMID:38718864
- hus1 (checkpoint clamp complex protein Hus1): hus1delta (deletion, microscopy) PMID:12930957
- rad3 (ATR checkpoint kinase Rad3): rad3delta (deletion, microscopy) PMID:22792081
- mdb1 (BRCT domain protein Mdb1): mdb1-(105-624) (partial_amino_acid_deletion, Not assayed or wild type, microscopy) PMID:26160178
- mre11 (Mre11 nuclease): mre11delta (deletion, Chromatin immunoprecipitation experiment) PMID:29851556; mre11delta (deletion, Chromatin immunoprecipitation experiment) PMID:17936710
- rad50 (DNA repair protein Rad50): rad50delta (deletion, Chromatin immunoprecipitation experiment) PMID:29851556
- rad1 (checkpoint clamp complex protein Rad1): rad1delta (deletion, microscopy) PMID:12930957

Phenotype: abolished protein localization to double-strand break site
A cell phenotype observed in the vegetative growth phase of the life cycle in which the localization of a protein to the region of a chromosome at which a DNA double-strand break has occurred is abolished.
Identifier: FYPO:0003486
Synonyms: abolished protein localisation to double-strand break site; abolished protein localization to double-strand break site during vegetative growth; abolished protein localization to site of double-strand break; protein localization to double-strand break site abolished
Parent terms: is a abnormal protein localization to double-strand break site
